Organism: Mus musculus
Source: miEAA, GO Annotations indirect mature

microRNAs (64):
mmu-miR-875-3p, mmu-miR-149-5p, mmu-miR-362-5p, mmu-miR-1960, mmu-miR-203-5p, mmu-miR-26a-5p, mmu-miR-1904, mmu-miR-3065-5p, mmu-let-7c-5p, mmu-let-7i-5p, mmu-miR-466k, mmu-miR-340-5p, mmu-miR-15a-5p, mmu-miR-212-3p, mmu-miR-3572-3p, mmu-miR-1896, mmu-miR-17-5p, mmu-miR-434-3p, mmu-miR-466i-5p, mmu-miR-141-3p, mmu-miR-297b-5p, mmu-miR-128-3p, mmu-let-7a-5p, mmu-miR-34b-5p, mmu-miR-98-5p,
mmu-miR-466l-5p, mmu-miR-3102-3p, mmu-let-7b-5p, mmu-miR-297c-5p, mmu-miR-425-5p, mmu-miR-132-3p, mmu-miR-30e-5p, mmu-miR-9-5p, mmu-miR-574-5p, mmu-miR-544-3p, mmu-miR-202-3p, mmu-miR-669b-5p, mmu-miR-129-1-3p, mmu-miR-1961, mmu-miR-124-3p, mmu-miR-3064-5p, mmu-miR-466d-5p, mmu-let-7d-5p, mmu-miR-122-5p, mmu-miR-3085-3p, mmu-miR-690, mmu-let-7e-5p, mmu-miR-5101, mmu-miR-185-5p, mmu-miR-200a-3p,
mmu-miR-129-5p, mmu-miR-223-3p, mmu-miR-324-3p, mmu-miR-1897-5p, mmu-let-7f-5p, mmu-let-7g-5p, mmu-miR-302c-3p, mmu-miR-124-5p, mmu-miR-680, mmu-miR-450b-5p, mmu-miR-7b-5p, mmu-miR-143-5p, mmu-miR-297a-5p, mmu-miR-129-2-3p

microRNA set: catenin complex (GO:0016342)
